Organism: Drosophila melanogaster
Source: Alliance of Genome Resources curated wild-type expression

Genes expressed here (1):
- ple (pale): (third instar larval stage, in situ reporter) PMID:24485457

Structure: larval dopaminergic DM1 neuron
Larval dopaminergic DM neuron found anterior to the DM2 cluster (Blanco et al., 2011; Hartenstein et al., 2017). There are around 3-4 of these neurons per hemisphere and they are primary neurons (Blanco et al., 2011; Hartenstein et al., 2017). It develops into an adult dopaminergic PPM1 neuron (Hartenstein et al., 2017).
Identifier: FBbt:00110332
Parent terms: is a larval interneuron; is a primary interneuron; is a larval dopaminergic DM neuron
